Organism: Homo sapiens
Source: miEAA, miRWalk GO mature

microRNAs (95):
hsa-miR-519a-3p, hsa-miR-331-3p, hsa-miR-199a-5p, hsa-miR-98-5p, hsa-miR-146b-5p, hsa-miR-182-5p, hsa-miR-130b-3p, hsa-miR-21-5p, hsa-miR-1229-3p, hsa-miR-423-3p, hsa-miR-28-5p, hsa-miR-17-5p, hsa-miR-22-3p, hsa-miR-505-5p, hsa-miR-375-3p, hsa-miR-302a-3p, hsa-miR-374b-5p, hsa-miR-519d-3p, hsa-miR-181c-5p, hsa-miR-125a-5p, hsa-miR-125b-5p, hsa-miR-34a-5p, hsa-miR-216a-5p, hsa-miR-92b-3p, hsa-miR-449a,
hsa-miR-20a-5p, hsa-miR-449b-5p, hsa-miR-208a-3p, hsa-miR-615-3p, hsa-miR-455-3p, hsa-miR-26b-5p, hsa-miR-423-5p, hsa-miR-520h, hsa-miR-877-5p, hsa-miR-93-5p, hsa-miR-196a-5p, hsa-miR-146a-5p, hsa-miR-515-3p, hsa-miR-10b-5p, hsa-miR-298, hsa-miR-24-3p, hsa-miR-92a-3p, hsa-miR-221-3p, hsa-miR-299-5p, hsa-miR-572, hsa-miR-208b-3p, hsa-miR-181b-5p, hsa-miR-345-5p, hsa-miR-520a-3p, hsa-miR-128-3p,
hsa-miR-25-3p, hsa-miR-217-5p, hsa-miR-31-3p, hsa-miR-138-5p, hsa-miR-520b-3p, hsa-miR-1260b, hsa-miR-503-5p, hsa-let-7c-5p, hsa-miR-181a-5p, hsa-miR-519b-3p, hsa-miR-363-3p, hsa-miR-372-3p, hsa-miR-942-5p, hsa-miR-106a-5p, hsa-let-7g-5p, hsa-miR-132-3p, hsa-miR-148a-3p, hsa-miR-96-5p, hsa-let-7b-5p, hsa-miR-657, hsa-miR-215-5p, hsa-miR-148b-3p, hsa-miR-519e-3p, hsa-miR-296-5p, hsa-miR-639,
hsa-miR-218-5p, hsa-miR-296-3p, hsa-miR-320a-3p, hsa-miR-20b-5p, hsa-miR-192-5p, hsa-miR-124-3p, hsa-miR-654-3p, hsa-let-7f-5p, hsa-let-7a-5p, hsa-miR-145-5p, hsa-miR-190a-5p, hsa-miR-222-3p, hsa-miR-16-5p, hsa-miR-335-5p, hsa-miR-342-3p, hsa-miR-155-5p, hsa-miR-106b-5p, hsa-miR-9-5p, hsa-miR-519c-3p, hsa-miR-1-3p

microRNA set: GO0042326 negative regulation of phosphorylation
